Organism: Drosophila melanogaster
Source: GTRD 18.06 (part 2 of 3)
Method: at least one ChIP-seq meta-cluster of the factor in the promoter, -1000 to +100 bp from the transcription start site

Bound genes, continued:
Cyp6u1, net, Slbp, lmgB, CG12984, lncRNA:CR44318, CG14757, CG3909, CG31100, bic, Act5C, Sas-6, Ars2, Tom40, dpp, Prip, CG11211, RpL36, Rac1, CG43054, row, AMPdeam, OstDelta, flr, Rpn7,
cmet, f, CG42327, Rb97D, mir-279, CG10674, snoRNA:Me28S-U2134b, bun, lncRNA:CR44593, CycA, yata, CG3634, CG1847, Gyc88E, CG5707, jing, RpL8, lncRNA:CR45552, CG8187, Fign, CG9691, lncRNA:CR45580, Ifrd1, eys, snoRNA:Or-CD11c,
Prtl99C, heix, asRNA:CR45281, CG13921, CG18170, eIF1A, Pif1, lectin-46Cb, snoRNA:Me18S-C419, CG4338, CG6052, snRNA:U2:34ABb, CG13748, CG43438, Mks1, daed, chif, MFS9, CG10353, sncRNA:204, lncRNA:CR44479, asRNA:CR44095, vig, SdhBL, Cyt-c1,
CG30154, cora, CG14646, CG8854, dpr6, Las, lncRNA:CR45967, CG18213, eIF1, Tmf, CG3842, Pglym78, Wdr37, opa, lncRNA:CR44844, CG3520, CG8675, CG42832, cindr, Zcchc7, lncRNA:CR45531, Krn, ClpP, Gint3, l(2)dtl,
SMC2, Coprox, CG31415, YME1L, RhoBTB, Alg11, CG18549, lncRNA:CR44898, CG18259, RpL13, Swt1, CG7878, CG45099, CG13192, lncRNA:CR46075, CG2698, jbug, CG3704, sky, lncRNA:yar, chinmo, CG1582, Spn77Bb, dac, TMEM216,
lncRNA:CR43459, Naa20B, CG6424, CG3588, lqfR, CG7702, hdly, Rift, CG34117, ppk, MTPAP, gd, CG8389, Taf5, CG13771, CG31038, tyn, Drp1, CycC, kug, CG5854, eIF3l, CG4610, lncRNA:CR44655, ATPCL,
mei-S332, CG1840, Sec63, CG3735, CG13615, CG30379, Sras, CG42733, Septin5, gammaTub23C, ind, CG10962, CrebA, CG17826, mir-960, mir-1000, CG3632, CG42496, wgn, tRNA:Arg-TCG-2-1, PIG-L, Tom, lncRNA:CR43148, CG33111, HINT1,
AdipoR, CG8388, Enoph, LPCAT, CG12301, CG34253, CG5335, ENGase, pcx, CG11983, CRIF, lncRNA:CR45910, tfc, Sec15, CG46319, CG2685, pira, alpha-Est10, CG3358, Rsod, CG6282, SF2, CG34149, CG5160, PIG-T,
CG31710, mRpL35, CG15141, mt:tRNA:Val-TAC, CG17127, asRNA:CR43257, Ccz1, RhoGAP93B, Zfrp8, CG31777, CG31156, RpL27A, Mst27D, CG31075, RpS23, CG42826, snoRNA:Psi28S-2444, CG30373, CG42613, Nph, viaf, Rint1, Arf1, Uhg1, dsb,
CG16826, CG44249, asRNA:CR45778, Hr3, Eato, Hrd3, Inx5, Cpr100A, Rubicon, mir-277, bchs, lncRNA:CR44520, Hip14, snoRNA:Me28S-C2645a, beta4GalNAcTB, Klp3A, RpL35A, lwr, Act87E, CG15599, snoRNA:CG43051-a, CG10731, CG10803, Gdi, VhaAC39-2,
CG31886, CG6083, CG13326, Fnta, CG11593, P5cr, Cyp6a16, toy, Pex2, par-6, svp, CG5569, Dpy-30L1, ptc, Nop10, ctrip, Tsp29Fa, CG17698, CG8435, mrva, CG6153, lncRNA:CR45266, CG14610, lsn, Spase22-23,
Gpb5, Sema2a, Cals, CG14252, CG3732, Polr3G, cysu, Rgk1, tbrd-2, mkg-p, pre-mod(mdg4)-Y, CG12107, CG12744, CG1468, Atg1, CG1523, betaGlu, Muted, Mpcp2, ATPsynCF6, ND-MWFE, Gprk1, mEFTu1, lncRNA:CR43862, smid,
l(2)10685, CG10898, CG33298, CG10332, Vsp37A, Prosalpha4, Sec5, CG14573, c(2)M, ScsbetaG, smal, CG3104, RpS7, srl, RpS2, Tom7, lncRNA:CR44442, icln, CG11885, CG2217, CG42495, CG16719, CG9577, CG17490, CG3356,
PolD1, nudC, CG34135, CG13177, CG12896, Usp30, Sirt2, CG3662, Septin4, Mics1, CG34011, CG3281, tko, ifc, CG32369, CG11279, hng3, Rho1, CG13252, CG6912, CG13699, Kyat, Spn100A, CG13742, Nrt,
cype, Mau2, Spps, snoRNA:Psi18S-1377a, RpS10b, ntc, CG6999, dpr5, lic, Pfdn6, CG43816, drk, lncRNA:CR45204, CG6678, alpha-Man-IIb, E(spl)mgamma-HLH, Rsph1, tRNA:Tyr-GTA-1-8, Osi12, Agpat3, lncRNA:CR46061, lncRNA:CR45639, Atg13, DnaJ-H, FBgn0086044,
CG7557, asRNA:bsAS, e(y)2, CG34183, MtnB, Tcs4, AIMP3, cmb, CG4743, msl-1, CG5708, slam, CG14860, CycK, Nnf1a, CG42671, CG31928, Nasp, Atx2, jar, Als2, bcd, IP3K1, Caf1-105, CG8135,
Grp170, RabX1, Zw, CR45499, Ndc80, EloB, CG16956, CG6700, Muc91C, su(f), Rpn8, hpRNA:CR18854, CG45207, asRNA:CR46261, CG14641, mam, CG10600, Polr2C, lncRNA:CR44931, CG1074, bowl, CG31751, lncRNA:CR45358, RpLP0, CG10841,
CG12134, Fie, CG32679, BubR1, Gmer, wrm1, lncRNA:CR46224, Atg12, TTLL4A, hwt, CG14570, sprt, Hat1, CG17841, asRNA:CR44850, CG2852, mRpS18B, Syp, Axs, CR33294, shd, dpr2, lncRNA:CR44489, vtd, Rpt2,
mTerf3, PpN58A, CG8993, mRpS30, Fsn, lectin-33A, CG33203, snoRNA:Me28S-C3227b, CG1894, CG13560, Rx, Mtpbeta, lncRNA:CR44842, twz, Pi4KIIIalpha, CG4842, CG13204, GCS1, CG33494, asRNA:CR46107, CG7791, lncRNA:CR44904, CG5808, ssp2, Mco1,
mRpL54, Gr63a, CBP, CG34033, CG31221, CG6231, chb, Nurf-38, Myd88, opm, bol, cana, CCT2, CG11674, CG3008, Tim17b1, lncRNA:CR44518, CG1598, Eps-15, Nepl8, AP-1-2beta, Fibp, CG15236, sip3, CG16984,
CG43693, CG6321, lncRNA:CR45148, CG16743, Lasp, CG32137, obst-B, CG6980, CG15308, Ercc1, EndoGI, CG31960, Asciz, nero, Grx5, lncRNA:CR46258, Incenp, mRpL34, Exn, Hira, Dus3, mir-ban, mthl3, CG15696, His3:CG33866,
CG4942, lncRNA:CR44760, l(2)37Cb, CG10984, TTLL5, CG33964, polo, GatB, CR31032, Dyb, didum, CG14958, CG34370, Inx3, Septin1, msk, CG10936, asRNA:CR43933, Cdc6, lncRNA:CR43174, hay, CG5274, CG32713, lncRNA:CR44146, DhpD,
Prx3, FBgn0039959, Prdm13, ftz-f1, lost, CG4701, CG10864, CG13698, qkr58E-3, CG14840, Oxp, crp, hpRNA:CR32205, RpS4, lncRNA:CR45564, RabGGTb, FBgn0266526, CG43851, Sac1, CG43915, CG5339, grk, E2f2, Gr58b, CG32447,
lncRNA:CR44662, rept, Fancd2, lncRNA:CR46257, Nubp2, Mnn1, sli, lncRNA:CR44127, pain, CG8097, Dab, Cyp312a1, mir-318, Pcl, CG13151, CG2003, sncRNA:254, KrT95D, CG31606, gdl, lncRNA:CR44993, CG9231, CG14154, CG5455, fd102C,
CG31802, snoRNA:Pi4KIIalpha-a, Vajk1, Miro, Vamp7, Edc3, Pura, PCB, mRpL33, CG32536, Kr-h2, Khc, CG17193, CG10347, bys, CR42842, hng2, Obp83g, PGRP-SC2, PolD3, asRNA:CR45479, pea, Cpr64Ab, Ehbp1, eas,
Tsp42Ef, lncRNA:CR44389, Fs(2)Ket, CG1902, lncRNA:CR43859, CG12420, CG3770, pcm, CG32813, Jhedup, CG11722, esc, hang, eIF2Bbeta, Cypl, CG31998, Cp190, nht, Ir94c, CG12054, lncRNA:CR45744, CG7120, lncRNA:CR44517, asRNA:CR44703, Ttc1,
lncRNA:CR44888, mtTFB2, Lerp, Mrtf, CG8768, ana2, CNBP, Lap1, Cerk, Orct2, lncRNA:CR44586, Josd, CG33181, dimm, CR44003, Ero1L, lncRNA:CR45359, Imp, Cbs, CG11178, CG6650, CG6664, rols, Brms1, asRNA:CR44275,
CG14931, BoYb, RpL18A, CG5281, beat-IV, mmy, HP1c, CG13055, Snm1, CG13248, Archease, CG11597, btn, lncRNA:CR44772, CG31482, His4r, sgll, CG42782, CG32533, lncRNA:CR45650, Cpr50Cb, Tep4, klar, PRAS40, Swim,
Cul6, CG1764, Tfb1, lncRNA:CR43881, Pgant5, CG12096, ND-B14.5A, CG7739, Su(var)205, Rab19, Su(P), Lztr1, scpr-C, HIP, Smug, HDAC11, CG13272, BigH1, CG14561, CG8172, aus, Pten, Socs16D, CG7737, Notum,
CR42490, SdhAL, CG31041, CG9084, org-1, CG17129, CG33626, Gos28, pum, mEFG1, Nuak, Prosap, AlaRS-m, pins, CG11360, Lis-1, Dtwd2, Tsp42Ee, mav, Vti1a, CG13032, RtcB, mRpL50, Mtch, Osbp,
CG8611, tRNA:Lys-CTT-1-9, Ho, Osi18, CG32260, gukh, Mst36Fa, CG33337, CR33222, CG14478, Art1, CG14882, CG10700, Pmvk, CycG, RhoGEF2, adp, prage, GstO3, msps, FBgn0040813, PKD, Tap42, croc, tRNA:Thr-AGT-1-7,
PLCXD, snoRNA:U14:30Ea, aspr, Edem1, Ulp1, FBgn0036125, Tango14, NFAT, kay, Sodh2, Ip6k, janB, FBgn0265988, CG14321, Irp-1A, mRpL23, Nrd1, GstE14, Srg3, CG12321, neb, Tim23, ND-B8, Dyrk2, Syn2,
prtp, Herp, Sms, Uros2, CG8243, CG33689, Stt3A, Cpr76Bb, Nnp-1, Tsp42Ed, CG12391, CG2269, DCP1, Pisd, CG32625, CG12104, Sema1a, RpL34b, Swip-1, CG31088, osa, CG14543, dx, Mcm10, Hrb27C,
THG, CG17612, CG14230, CG34250, lncRNA:CR44721, lncRNA:CR44715, Idh3b, CG15594, CG2875, Zwilch, Tsp42Ej, CG42680, Fdh, snoRNA:U49:66Da, dtr, CG31229, Jon65Ai, CG7183, hbn, CG3817, lncRNA:CR44232, Nadsyn, Nepl18, otk, CG12129,
CR11023, Corin, pkaap, CG4281, lncRNA:CR46130, ric8a, Cad96Cb, Boot, asRNA:CR45714, tRNA:Glu-CTC-3-8, Rsf1, Lamtor3, CG6567, mira, CG44174, Pask, PolrMT, CrebB, CG16723, CG17721, Isha, mir-995, Parp1, SCAR, tRNA:Arg-TCT-2-1,
ScsbetaA, CG11975, CG17681, asRNA:CR45342, Ccm3, CG14326, CG45100, dco, RpS6, Prosalpha2, kermit, elg1, CIA30, CSN3, CG1532, tRNA:Glu-CTC-3-1, mRpS14, SMC6, TpnC25D, CG7634, CG7840, janA, CG1239, Fbxo42, lncRNA:CR45680,
dpr11, Fpgs1, Coq2, Fbl6, Mgat1, CG5174, yip3, CG15317, MBD-R2, mt:tRNA:Glu-TTC, Miox, grp, ari-2, p130CAS, CG2258, Rpn11, Dip-C, CG5805, CG8326, Rad60, CG4702, lncRNA:CR43613, mir-1013, CG12024, CG30349,
Hr38, CG9514, bsf, waw, DCAF12, Tg, SCCRO4, Gclc, mir-9373, asRNA:CR45813, lncRNA:CR44316, CG30059, Tpr2, Fatp1, CG18278, Wsck, Ptp10D, spir, Hsc70-5, CG12818, CG14591, Arl6IP1, CG8507, CG8420, CG3788,
Meltrin, CG30120, RNF220, Rok, CG10764, unc-104, Asap, ben, CG15800, lncRNA:CR45530, CG31262, Pur-alpha, Con, Ptp61F, CG17264, CG46309, CG4459, LanA, snoRNA:Psi18S-996, CG12081, UQCR-C2, CenG1A, flip, CG12910, Rbp9,
CG16717, Gug, CG6693, Cfp1, Eh, lncRNA:CR44978, InR, wnd, CanB2, mRpS18A, Ykt6, VhaAC45, Usp12-46, DCTN2-p50, Rich, alphaCOP, Idgf4, CG42374, Fdx2, CG43867, muc, CG9795, Syx6, CG42305, regucalcin,
CG4332, FBgn0026370, htk, CG15404, Uhg3, asRNA:CR44137, insv, glob1, insc, Tim8, Ir40a, CG45069, Drsl2, CG13081, Der-1, CG10799, lncRNA:CR45361, CG12206, Gem2, CG42637, CG17646, CG4455, Dhc36C, FBgn0028974, Ubx,
eIF4G2, lncRNA:CR44740, lncRNA:CR45568, ex, CG15431, plu, CG4972, CG42758, side-VII, RpL23A, HP4, Nxf3, tRNA:Thr-CGT-1-1, Rcd-1, lncRNA:CR45578, CG5116, CG34001, Dad1, CG32645, pinta, cos, Sec10, CG42336, CG9853, CR45315,
pn, CG31688, asRNA:CR45929, BomS3, lncRNA:CR32111, Cpr62Bb, Dgat2, lncRNA:CR45291, Arpc4, vlc, RpS28a, lncRNA:CR45540, CG13084, ova, Pfdn5, Vps50, SdhD, ATPsynepsilonL, CG12341, ND-13B, CR33318, asRNA:CR45189, Ppcs, east, CG32191,
Hsp67Bc, puml, RpL10, Wdr33, ave, CG18528, CG11438, CG6791, knrl, CG31211, mRpS24, CG13601, Nep7, eg, VhaM9.7-c, Snx21, abs, tRNA:Met-CAT-1-2, l(3)neo43, Yod1, Neos, FBgn0052226, CG13185, APP-BP1, bigmax,
mt:ori, Pdss2, Rpt5, CG32182, ac, CG15715, CG1927, pre-mod(mdg4)-B, ATPsynC, Naa30A, CG1316, HemK1, Nnk, lncRNA:CR44736, Arfrp1, Glo1, lncRNA:CR44918, slim, JMJD7, CG6984, CG8034, CG2076, Socs44A, La, peng,
Dhpr, lncRNA:CR45165, NdufV3, CG3726, CG11617, Slh, unk, endos, Ddx1, CG8908, PGRP-LC, CG18809, Acat2, Mmp1, lncRNA:CR44790, tRNA:Ser-CGA-1-2, CG31195, Polr2L, tHMG2, Ptp69D, ChLD3, GlcAT-I, Tmhs, Nup358, snRNA:U4:39B,
Galphaf, ND-ASHI, vg, CG44088, eIF3h, lncRNA:CR45378, RNASEK, CG11523, CG4554, sni, RpL24-like, CHES-1-like, amn, CG32100, CG42526, CG8545, Rab39, PAPLA1, BuGZ, Pcyt1, CG9018, fiz, Cht2, CG31342, Actn,
Pgls, AhcyL2, CG34203, CG5498, Hayan, lncRNA:CR44851, CG17068, CG5885, alka, fab1, grnd, abd-A, chm, CG7536, CG8372, CG5381, PDZ-GEF, CG31633, CG6418, CG9590, Pfdn2, Mfe2, dmt, CG11396, Best2,
CG9717, ato, lncRNA:CR44415, CG5958, CG18011, CG42700, GstD3, mRpL43, CG31251, Dip-B, tRNA:iMet-CAT-1-5, lncRNA:CR45298, Psf2, Utx, CG17528, Hsp67Ba, CG33673, CG12290, CG6023, path, Sdhaf3, mir-3644, vis, Pgk, Dph3,
Sam-S, Sap-r, SA1, pll, Kpc2, bnb, snRNA:U1:95Ca, Serinc, lncRNA:CR43969, Ugt35D1, CG4872, CG44227, CCHa1-R, Spt5, Cyp6a13, Sply, CG32832, mth, CheB93b, Vav, lncRNA:CR45320, Ptp99A, vnd, NdufA3, RYBP,
mRpL36, thr, Alg-2, snoRNA:Psi28S-2996, BicD, FBgn0037645, CG5516, vers, Gk1, dyl, Fili, Grip71, MAGE, kipf, CG3163, CG6191, CG7044, CG6330, CG13751, ZnT77C, CG10570, CG7810, CG3841, CG4438, CG32091,
snoRNA:CD-24, jvl, Slob, Pop1, CG7071, CG42502, asRNA:CR45260, CG31676, CG1227, mxt, Cpr47Ec, CG5973, Tsp39D, Pgant35A, CG8607, lncRNA:CR43765, CG8152, CG5033, lncRNA:CR45724, CG13300, CG9775, hh, CG4286, CanB, CR15821,
Pgant1, Spt7, Flad1, mle, D12, Mpc1, Tctp, CG42540, Wnt2, Cep135, CG9815, lncRNA:CR45939, Pal1, CG10581, PhKgamma, Mal-A4, CG3277, GstE6, Paip1, Cog2, pre-mod(mdg4)-T, St3, cwo, PIG-X, Pxt,
lncRNA:TS14, Paip2, Hmbs, Nthl1, CG42535, Cdk12, Acox57D-p, FIG4, CG3534, asRNA:CR45024, RhoL, LysB, trh, CHOp24, Alms1a, CG4282, Echs1, Dic4, Oatp74D, CG5180, asRNA:CR44046, Gp210, Hmt4-20, sesB, mir-4957,
mir-31a, CG13609, tRNA:Thr-AGT-1-4, mRF1, Dp, gammaSnap2, saturn, Jon65Aii, lncRNA:CR32582, CG9444, Dref, PGRP-LE, Cyp6a22, CG4707, bab2, CG15353, CG14893, lncRNA:CR44331, CheB93a, Arglu1, tal-3A, CG14969, Pstk, Cap-D2, CG4768,
FBgn0035707, CG13321, lncRNA:CR44754, Pgant9, smo, CG12112, CG13373, dpr14, BthD, Tpst, CG5535, lncRNA:CR45400, lncRNA:CR45032, qin, dgt4, Zip48C, Oat, CG14985, CG43209, CG45101, CG34345, CG3918, CG14036, Atat, CG17328,
MED25, Trmt61, CG6429, Membrin, tj, CG10194, Miga, CG13016, CG6785, Marc, CG32708, CG31793, CG9922, CG34310, Cdep, schlank, Dso1, lncRNA:CR44103, CG2493, Kua, Poc1, mRpS18C, CG9664, asRNA:CR46034, Or83a,
eEF1gamma, Zmynd8, CG7194, CG8132, Sec24AB, CG32767, lncRNA:CR45465, Cds, drpr, RpL39, emb, CG32795, CG7272, CG33672, Mitf, lncRNA:CR45018, RhoGEF64C, Nup62, lncRNA:CR44619, HBS1, CG13692, CG15322, lncRNA:CR43651, CG6163, eEF1beta,
Atac2, Mgstl, RpL12, CG8834, CG15443, RpS19b, CR40068, moody, ND-B12, Toll-7, eIF2Bgamma, PIG-A, HDAC4, Rrp6, mRpL30, FBgn0266421, Rpn6, RpS11, asRNA:CR44381, lncRNA:CR44417, lncRNA:roX2, GPHR, omd, Dmtn, Cyp313a3,
CG32017, GATAe, sturkopf, CG6028, STUB1, Dhx15, Pex3, CG30377, CG6310, lft, Bsg, TBC1D23, CG32772, not, CG7460, GstS1, Mur89F, tRNA:Thr-AGT-1-2, CG42365, CG33177, geko, Spindly, Atg8a, lncRNA:CR44392, CG14456,
CG7987, eIF4E6, Rab23, CG7492, EAChm, Gcna, sav, CG43229, yps, Rai1, CG10702, Lipt1, parvin, Drep2, caps, CG1494, Ranbp21, CG44477, CG10939, B4, Snx27, CG13585, CR45033, vap, heph,
mbt, rad50, Trm7-34, anchor, Rab21, CG13390, TBC1D5, Chi, CG7781, RhoGAP16F, Ttc7, CR43727, Zdhhc8, lncRNA:CR45936, Tes, Hsepi, CG17834, Npc2e, CG7715, lncRNA:CR42651, Rpn12R, FBgn0004364, ox, lig, lncRNA:CR45010,
CG8939, CAH3, CG7148, CG17754, lncRNA:CR44221, BEAF-32, CG13047, Zasp66, CG31897, CG33721, REPTOR-BP, Tsp86D, mol, ITP, prd, Prosalpha5, CG3803, CG14564, CG42749, CG42258, fus, CG4404, E(spl)m3-HLH, lbl, Brd7-9,
kuz, ND-B14.5B, lncRNA:CR45517, mir-4949, Ktch, Cpr76Ba, Trf, wus, Jhbp13, Drep1, Tnpo, Epp, Rbp1, CheB38c, woc, dysf, mir-4985, Wnt6, mir-1007, CG42376, lectin-30A, Glos, Pbp45, COX5B, CG34162,
Trf2, Elba2, CG14971, CG14567, PIP4K, CG1671, sol, SmE, CG14450, Jra, Ilk, CG7386, CG13760, CG30491, CG8740, Mst98Cb, APC10, CG6565, dsh, lncRNA:CR44905, CG32302, CG1486, pico, MESR6, CG42455,
Ada, hoe2, shv, CG7006, CG5877, FBgn0015393, Srp68, ci, CG8003, SppL, Rrp45, CG31974, SuUR, PDCD-5, lncRNA:CR44598, Rfk, timeout, cic, CG32808, snoRNA:Psi18S-1377b, lncRNA:CR14310, lncRNA:CR45153, rau, sel, tud,
rost, gzl, Uros1, CG8745, AP-2sigma, His3.3B, CG43267, CG17477, COX7C, RpS13, lncRNA:CR45442, hfw, IRSp53, CG43293, CG8230, CG45002, CG1637, c11.1, snoRNA:Me28S-A1322, CG34325, CG4042, tRNA:Thr-CGT-1-3, CG3408, Spt20, CG42673,
CG9098, dUTPase, pasi2, CG3792, CG6878, Ugt304A1, csw, cal1, CG42837, Sirt4, mir-959, CG9586, p24-1, Jasper, CG9331, HisCl1, bif, Trax, nub, CG9300, Nopp140, RhoGAP15B, CG12237, CG10147, Dyrk3,
Pnn, CAH7, Rchy1, CG2887, dao, CG44000, ND-49L, Ptx1, CG7985, lncRNA:CR44763, CR10991, Cdk5, CG7069, Ir52b, Msr-110, CG8064, Gagr, dod, fz4, lncRNA:CR42696, mt:CoI, Lip4, S2P, mir-276a, sxe2,
Rpp21, CG42361, Nab2, Dg, tos, Obp84a, Iru, mt:tRNA:Arg-TCG, puf, CG3420, CtsB, Sgf11, CG13045, GluRIIB, CG42554, lds, HIPP1, Fitm, CG15169, lncRNA:CR46322, Tmep, unc-5, CG14767, CG44303, lncRNA:CR44178,
mei-W68, CG31441, chas, Hakai, CG17625, UQCR-14, CG10298, FBgn0019643, CG9992, sordd1, CG16812, lncRNA:CR43995, CLS, CG15147, CG17191, kri, CG45087, mRpS21, Pxd, mt:ND6, mir-305, tara, comt, sei, CG4911,
MED26, CG7029, asRNA:CR43865, Set, Sox14, Tasp1, Pdrg1, CG33169, tRNA:His-GTG-1-3, Polr1C, Etfb, betaTub56D, CG43198, CG11902, PpD3, Hsp22, CG3663, CCT1, CG1354, CG6833, CG18558, CG16711, scrib, lncRNA:CR44334, Efa6,
CG14194, asRNA:CR44724, lncRNA:CR44727, Sgs1, Aldh7A1, CG46315, rnh1, SmD2, CG10428, Cpr60D, lncRNA:CR44556, obst-F, CG3609, lncRNA:CR44536, mRpL4, BG642167, asRNA:CR44367, CG14322, CG42536, CG7601, nebu, Pus10, CG43345, Vajk3, tum,
RhoGAP100F, robls54B, CG3045, CG3225, CG13532, lncRNA:CR44784, hoe1, CG5131, CG4074, Ir76a, CG44261, Tab2, CG7881, Scsalpha2, CG7785, CG16935, Edg84A, klu, CG8818, RpS16, Gmd, ko, Impbeta11, Dbp45A, swa,
CG9837, Sk1, CG32407, CG31908, arr, CG15861, Stoml2, CG2126, dpr3, cl, CG32409, CG42307, psidin, asRNA:CR45960, CG15814, FBgn0025683, eIF3b, wapl, CG12713, Ns2, Nagk, CR14117, twf, CG2617, Nmda1,
sr, lncRNA:CR44411, brp, snoRNA:Or-CD11a, shn, Cyt-c-p, CG1750, CG1695, lncRNA:CR44759, GIIIspla2, CG15564, alpha-Est3, CG14667, lncRNA:CR45956, wech, PolG2, Abi, Dp1, CG9945, CR43670, CG15536, nkt, Rpt4, mio, CG18563,
CG42271, CaMKII, Ufsp2, Not10, ash1, Oseg5, Dbp73D, asRNA:CR45889, Dso2, H2.0, CG30159, r-cup, lncRNA:CR45711, FBgn0083984, CSN6, asRNA:CR44872, CG11905, ncm, CG32235, gpp, lncRNA:let7C, CG4476, lama, lncRNA:CR45277, CG3386,
Fatp3, Skp2, Gycbeta100B, CG2082, SkpB, l(3)mbn, Pp2B-14D, lncRNA:CR45118, CG32576, CG32436, Sec23, btz, CG31689, a10, CG13097, SCOT, Arp6, Vps45, snoRNA:Psi18S-525a, Golgin97, Nmdmc, Reg-2, Taf10, GATAd, CG11426,
CG14551, MED24, gro, CG3984, CG8320, tow, CG13876, chrb, TfIIFbeta, Sgt, CG34446, CG7130, ATPsynE, eIF4H1, PIG-G, tRNA:Ser-GCT-2-2, rpk, asRNA:CR44030, lncRNA:CR45425, NKAIN, CG43116, CG13955, CG6071, Nuf2, ZnT41F,
RpL22, CG33116, RpL3, mTerf5, CG34404, CG9135, CG6094, lncRNA:CR45381, CG11555, RpL10Ab, NiPp1, Sodh1, CG14662, ebo, Alg7, CG31493, CG18367, CCT8, lncRNA:CR46035, Rbp4, Ravus, Sox102F, Brr2, Kah, Usp32,
asRNA:CR45970, Su(Ste):CR42428, CG1896, CG13539, pre-mod(mdg4)-AE, TM9SF4, CG33632, Etl1, Ack-like, 14-3-3zeta, Hmt-1, spt4, CG1146, mri, CG6066, fzr, asRNA:CR44107, CG43954, ImpE1, cbt, danr, Obp93a, CG10904, asl, lncRNA:CR43611,
dan, CG43355, bam, mir-9a, mir-311, CkIIalpha, snoRNA:Me18S-C1831, spn-A, tRNA:Asp-GTC-1-6, nocte, CG9485, CG4991, CG43295, CG6144, atos, CG14207, HPS4, CG9662, Sap30, Lpin, FANCI, mamo, lncRNA:CR44620, Mtl, sra,
Rad9, CG13843, CG15908, Mob3, CG8001, Pcd, fend, CG5126, ReepA, GCS2beta, CG12766, ems, CG32452, pdm3, brk, CG12863, eIF4G1, Trpgamma, tRNA:Gly-GCC-1-4, CG8206, Sb, Fa2h, CG43367, D19B, Pu,
CG13384, prel, kn, asp, CG3165, yem, Sesn, vir, ocm, Brca2, CG17855, RpL11, CG11170, Pph13, atms, Vps28, Btk, CG31715, Dlip3, snRNA:U6:96Ac, CG13285, eIF2beta, CG8547, CNT1, CG2121,
Pgd, CG10802, CG42342, CG10646, CG17786, CG8531, CG14480, CG14511, Dlip2, mir-4980, CG5391, nAChRalpha7, Ssrp, CG8159, miple2, Polr1D, CG14664, Rab10, Fer1HCH, Cog6, lncRNA:CR43900, M6, tRNA:Pro-AGG-1-1, CG14605, Pat1,
MED6, CG45092, TfAP-2, mthl8, CG42784, lncRNA:CR45597, cpo, CG11267, CG5397, fws, gcm, CG31191, Tbc1d22, lncRNA:CR44677, CG16758, CG17124, lncRNA:CR45369, CG4962, CG7488, tapas, mir-4976, asRNA:CR45928, CG7276, nord, spag,
tim, CG2059, mdy, PSMG1, CG8520, Mcm7, CG5262, MED7, Lmpt, CG31089, pwn, CG41378, CG11825, RpS9, APC4, CHMP2B, bwa, Pex1, Rme-8, CG32161, CLIP-190, Bap170, Tsp3A, eEF5, Hnf4,
Ubc6, CG31957, lncRNA:CR44539, CG5756, CG11069, qkr58E-1, CG32856, smash, Cont, SPoCk, conv, Suv3, Letm1, Cyt-c-d, CG10405, CG5478, RhoGEF3, mud, CG15172, lncRNA:CR45463, nrv3, ND-13A, RpS25, CG13949, Tengl2,
CG34228, Arf4, lncRNA:CR45810, boca, dj-1beta, Shab, RpL40, CG31709, par-1, CG4709, P58IPK, lncRNA:CR45402, eIF2Balpha, lncRNA:CR44218, CG3793, pon, pck, dpr18, CG42747, RpL14, Psf1, asRNA:CR44982, CG34195, fdl, Nf-YA,
FBgn0086077, Cox17, Vps60, CG43405, CG33017, Top2, CG14645, Ype, Hyls1, CG13928, CG43051, Not1, mRpL10, Rab6, ana1, CG14818, lncRNA:CR44024, CG32706, Ggamma30A, ND-MLRQ, PolD2, sordd2, Gbeta76C, cyr, Wdr59,
Mulk, CG11353, jub, ClpX, Stip1, sqz, wun, GstT1, Adgf-A2, Alg9, tst, mir-8, lncRNA:CR44463, lncRNA:CR44503, Cnb, CG17648, CG8051, Sox100B, Ada3, ND-B22, Reph, CG2116, CG32988, CG14537, RhoGAP1A,
Lamtor4, lncRNA:CR44414, AsnS, CG13003, CG11779, CG8093, asRNA:CR45143, VhaM9.7-a, deltaCOP, Smg5, Antp, lncRNA:CR45915, tgo, lncRNA:CR44493, Bro, CG13676, CG12728, pre-mod(mdg4)-E, CG46339, asRNA:CR46263, CG33332, ADD1, app, GM130, CG4239,
CG11927, tRNA:Gly-TCC-1-2, Tom70, ATPsynbeta, Pus7, CG46312, RAF2, FBgn0039177, Arv1, mei-P22, eIF4EHP, asRNA:CR45008, CG31855, mthl15, pr, CG32075, conu, TTLL12, RpLP2, Got2, cdi, Nf-YB, CG12194, Mesh1, crb,
Flo2, Zyx, nemy, Dhc64C, tgy, CG5013, CG7497, Uhg5, CG11247, CG2747, CG7997, Ir67a, nrm, CG7367, fra, lncRNA:CR43643, Lac, Prp8, wdp, drongo, Sf3b6, CCT6, Vinc, CG32483, Sk2,
CG2641, CG14182, Hap40, Sou, Cox10, TfIIA-L, CG12268, CG34283, DppIII, tRNA:Ile-TAT-1-2, FBgn0259700, sand, NaPi-III, asRNA:CR45270, l(1)G0320, Naa40, CG6695, lncRNA:CR45681, lncRNA:CR44581, mRpL9, Ube4B, lola, FBgn0030737, tRNA:Arg-ACG-1-4, CG32213,
Ntmt, lncRNA:CR43907, Rab40, CG8478, CG17270, TfIIFalpha, Teh2, toe, snoRNA:Me28S-A771, Grip91, CG46310, Slmap, CG34353, CG30195, Rbcn-3A, Mp, Pka-R1, CG17776, TfIIA-S, snoRNA:SC35-a, CG7168, Dus1, ATPsynB, Mitofilin, Alg2,
Spt3, jigr1, Ir60b, Gr61a, LSm1, Hen1, Sema5c, CG11342, Rack1, fs(1)K10, fs(1)h, RNaseMRP:RNA, daw, lncRNA:CR44553, lncRNA:CR43644, CG8924, CG42379, snoRNA:Psi18S-525k, Afti, tank, mRpL16, fmt, Ets98B, Cyp4e2, p53,
128up, Dh44, CG5902, Ufsp1, ppk5, nst, Lmx1a, CG7966, klg, Ntf-2r, CG31516, CG8654, l(2)05714, fipi, CG14658, Setd3, Inx2, dikar, Idgf3, CG3505, mu2, Ctr1B, lncRNA:CR45808, CG34174, Pis,
Oseg1, l(2)k09848, CG14671, CG8176, SREBP, CG43371, CG2614, Ten-m, MED31, C15, Oscillin, stan, lncRNA:CR45184, THADA, CG45544, CG6425, CG11977, hbt, CG5382, CG6204, Npl4, CG15717, Taf4, phr, Sec8,
CG9839, CSN1b, asRNA:CR45185, Cdc42, Spc25, lncRNA:CR46046, CG9536, Ccdc85, Pabp2, Papss, Ankle2, Np, lncRNA:CR45449, lncRNA:CR45640, lncRNA:CR46015, Wnk, CG9902, l(3)mbt, Dgkepsilon, CG5412, loco, Der-2, Cadps, Use1, TrpRS,
wor, Snx6, CG12769, CG16800, Urod, mir-282, CG31898, ImpE2, CG10602, CG17261, holn1, Oatp33Ea, CG6294, Hpf1, hlk, FBgn0086040, wg, CG5934, snoRNA:hts-a, Samuel, Su(Ste):CR45796, CG31279, CG31468, tRNA:Tyr-GTA-1-6, Lcp9,
LanB2, CG13445, Usp47, snoRNA:Me18S-C1366, REG, Spt6, CG1603, Gadd45, fng, lncRNA:CR32027, lncRNA:CR42794, CG31122, kst, Pect, rgr, CG13218, asRNA:CR46093, CG2200, Tim17a1, CG11345, Not11, lncRNA:CR44591, Hsp23, Nse4, CG11357,
roq, asRNA:CR44969, UQCR-11, CG13319, Cdc37, Icmt, bsd, reb, CDK2AP1, CG7778, Orcokinin, zf30C, pre-mod(mdg4)-AB, Cpsf160, Dronc, AspRS-m, CG30496, Nadk1a, Abca3, mir-11, CG10628, qsm, 140up, lawc, witty,
U2A, ND-15, lncRNA:CR44089, FBgn0259704, Hph, CkIIbeta2, CG43739, CG34398, a, Wnt4, Opa1, CG5254, Sp7, GramD1B, pre-mod(mdg4)-G, Asph, Mtpalpha, CG18596, T48, CG13042, Dbp80, bma, Su(var)2-HP2, pch2, ps,
CG14414, beat-IIIc, Spg7, CG43886, Polr2G, lncRNA:CR45231, CkIIbeta, CG13933, Fit2, Rpt3, Septin2, CG12746, mus304, CG11737, AGO2, gcl, CG5466, Psa, CG30411, NAT1, CG33947, MCPH1, lncRNA:CR44560, fwe, Pka-C3,
CG17325, His3:CG31613, snoRNA:Psi18S-301, Ranbp16, lncRNA:CR45234, vnc, Gabat, CG4022, CG17260, CG9304, EMC5, CG34208, ea, Cog3, Or67c, CG33465, UQCR-Q, asRNA:CR45139, upd3, asRNA:CR45126, snoRNA:Me18S-C1096, oxt, CG33080, snoRNA:229, CG4360,
CG10336, CG46303, CG31638, Sfxn1-3, Ptth, CG10038, mub, Rad51D, sta, CG10274, FBgn0028336, Galk, Rab3GAP1, MED18, CG10663, snoRNA:Me28S-C2645c, blp, ScpX, sty, CG18335, Flacc, Trs20, FBgn0086081, Pdp, fd96Cb,
CG7483, hebe, SNF4Agamma, CG4502, FBgn0001974, EbpIII, asRNA:CR45009, Rpp14a, CG10694, LysD, HP1b, angel, Sumo, dmpd, l(2)37Cd, CG33144, pcs, CG13806, CG8195, koi, Frq2, sick, Tsp33B, tRNA:Ala-TGC-1-1, lncRNA:CR44750,
lncRNA:CR45565, eIF3c, Rat1, CG11436, CG10657, CG12017, mir-4946, Bicra, snoRNA:2R:9445205, CG12811, Wee1, CG11307, CG18659, Hsp27, CycB3, unpg, CG8204, Gpo1, OdsH, CG32720, IntS1, Polr2A, snoRNA:Me28S-C2645b, Trmt6, CG6293,
TRAM, C3G, Max, mRpL53, lark, CG9636, PIG-Wb, Cisd2, crc, CG43736, MTF-1, CG4679, Pde8, Dolk, CG15824, lncRNA:CR46229, siz, tsr, CG6044, plum, CG43192, Mocs2A, CG15247, CG14535, mRpL13,
CG31099, lncRNA:CR45657, lncRNA:CR44683, CG12213, CG2790, St2, key, IntS10, mir-3641, tral, lncRNA:CR45471, Vta1, CG7518, CG34266, Cpr65Ax2, Fpps, CG4970, CG43742, Dscam1, Ssadh, Vps2, Fife, sog, Hinfp, p38a,
CG6933, Cpr62Bc, CG11035, mats, Smurf, wmd, CG7900, CG14864, Pkc98E, lncRNA:CR45450, Coop, CG4882, lin, Pp2A-29B, CG15822, Cyp28d1, CG31021, snama, Poxm, GlyRS, CG13040, MCTS1, CG12123, tRNA:Asn-GTT-1-1, asRNA:CR44293,
CIAPIN1, lncRNA:CR44780, lncRNA:CR43130, COX8, CG9330, Alg13, Hsp83, Saf-B, mt:tRNA:Leu-TAA, ValRS, lncRNA:CR43648, hpo, DnaJ-60, CG7953, scaf, dlt, CG11257, CG33946, step, kek2, mael, CG14232, asf1, inc, asRNA:CR45909,
sncRNA:157, hrm, lncRNA:CR44685, Atxn7, spn-E, lncRNA:CR44731, bsk, Vhl, lncRNA:CR43492, CG5767, tok, lncRNA:CR44985, CG4553, CG15784, Lsd-2, CG3009, rump, CG9436, MFS15, CG13994, lncRNA:CR45687, tRNA:Glu-CTC-3-9, CG6013, Ctu2, sncRNA:357,
YL-1, pasha, CG33777, MFS17, pds5, Paics, shams, CG13364, CG1103, B52, geminin, Top3alpha, Calr, GstZ2, CG43078, sfl, CG11151, bs, CG18808, CG45088, lncRNA:CR44333, Ack, Grip128, beta'COP, CG1785,
CG30108, CG9380, CG7943, CG4390, CG31815, tRNA:Trp-CCA-2-4, CG30008, magu, Atet, Acyp2, Snp, yin, PNUTS, CG11145, bi, Bhmt, CG15916, Usp16-45, Opbp, beat-Ia, Gbeta5, epsilonTry, RpL6, lncRNA:CR45917, CG3556,
Teh1, mRpS29, Orc4, CG34150, CG5541, Rab32, HisT, ArgRS-m, CG46304, snoRNA:Psi28S-3342, TM9SF2, MED14, Syn, Dph5, lncRNA:CR44379, CG9706, CG3776, UQCR-C1, dom, CG16972, CG15213, CCT3, Prx2, Prestin, CG42827,
IFT52, Noa36, Hesr, RpS30, lncRNA:CR44809, Faf2, baz, CG31743, para, kek4, tacc, tRNA:Leu-TAG-1-1, lncRNA:CR32385, rod, Ets96B, CG14292, Lar, N, CG12099, Syx13, ppk9, CG34386, pns, NaCP60E, Argp,
lncRNA:CR44016, asRNA:CR46005, lncRNA:CR45344, CG4041, Med, Ubi-p5E, CG32488, nesd, pths, CG10376, CG30394, CG11596, RecQ5, lncRNA:CR45243, CG42841, GstO1, CG30283, Sf3b2, cm, Slu7, CG15756, crn, CG8668, dl, l(1)G0469,
tRNA:Ala-CGC-1-1, CG7896, Pvf3, CG33635, lncRNA:CR44966, metro, CR33013, CG11367, AlkB, CG33523, aPKC, Mst84Da, mbf1, CG9578, PIG-B, Strump, Aos1, CG5555, CG5611, Pex16, Klp67A, lncRNA:CR43234, CG30036, His3.3A, Ace,
CG13894, alpha-Est1, lncRNA:CR44858, FBgn0001981, agt, Cks85A, Hibch, tRNA:Pro-AGG-1-4, CG44438, osi, Rrp5, lncRNA:CR45507, Ku80, Nrg, TTLL15, Cnep1r2, CG31126, CG12974, CG6729, CG10265, CG1578, CG8249, Taf9, CG34357, CG43322,
Rad23, kra, CG7139, Setx, lncRNA:CR45251, CG13175, jdp, PIG-F, Awh, grau, CG13516, Spn55B, CG15742, B-H1, BTBD9, Dsp1, brm, Spf45, Tsr1, mirr, Nct, kibra, CG17746, mir-283, FBgn0051713,
corto, Snapin, CG2310, lncRNA:CR43718, CG12824, chico, CG4287, Hr4, Nmdar1, IntS4, S6KL, CG9427, Ino80, sip2, CG42806, WDR79, Prx6b, Or92a, HDAC1, CG14805, aurB, Es2, CG15130, pita, CG10853,
Atg7, CG9500, Sdb, SLIRP2, Pi3K21B, caz, RalGPS, snoRNA:Me28S-A3407a, Dpit47, CG1703, snoRNA:CG32479-a, CG10395, asRNA:CR45264, scaRNA:PsiU2-35.45, rec, corn, sws, Plzf, CG15638, ssh, tx, CG14960, lncRNA:CR44498, mRpS11, Phm,
cnn, zfh2, ND-42, lgs, Uqcc1, CG6180, Hacd2, tef, Ncoa6, CG16964, CG31729, Wdr81, mei-P26, Mms19, wcy, CG11741, CG5989, ds, Vap33, rn, CR43158, alpha-PheRS, Tcs3, Kmn1, mRpL14,
Reps, Mtp, snoRNA:Me28S-U3344a, CG15625, Ccdc58, mir-4942, TpnC73F, jet, swm, baf, CG5273, 5-HT2B, CG30389, cg, twit, lncRNA:CR44913, CG7296, CG4020, ced-6, mwh, ND-B16.6, mld, snoRNA:Me28S-G2173, lncRNA:CR45199, DIP-epsilon,
Apoltp, CG9281, pyx, Arp53D, lncRNA:CR44369, CR43687, Ran, CG15525, CG15422, kat80, hng1, Smox, CG34342, HERC2, Vha55, Clp, CG10151, srp, sens-2, CG18744, Naus, tRNA:Ala-CGC-1-2, ebi, PK2-R2, Pfdn1

Factor: Pc (Polycomb)
